# ZNF785 (zinc finger protein 785)

Organism: Homo sapiens
Source: ChIP-Atlas target genes
Method: ChIP-seq peaks within 1 kb of the transcription start site, averaged over public experiments; at most 1,000 genes are listed

Genes ranked by mean peak score (1000):
COMTD1 ZNF571 ZNF540 CASC3 SLC35A4 APBB3 STAT6 GBA1 CYP4F11 LONP1 CATSPERD ZNF595 RNF187 TMEM248 GOLGA7 ZNF555 SNX8 ZNF233 ZNF829 ZNF568 SOX8 LMF1 RPS19 BACC1 TSHZ2
EPHB1 GPR158 NDUFS7 VPS9D1 NAA60 SLC9D1 DCUN1D2 DPF1 CABIN1 CAMTA1 HEXIM1 ADGRG1 PPP6C ZNF790 WASF2 RNF220 GPR137 PRRC2B ZNF773 TDRD7 HERC5 TCF4 TXLNA BAG6 ARHGAP28
ZNF891 ZNF10 NUF2 BRWD1 SMG7 POLR2J3 STX16 NSUN4 CCDC91 POLI ZNF77 PGAM5 OPLAH PRRT4 PPFIA3 C19orf73 CATSPERG MTF2 JAK2 B3GALNT2 TXLNB TEX19 SMAP2 MAP4 ZNF527
GTF2H4 PAXBP1 ZKSCAN2 RBFOX2 ZNF529 NADK2 ESYT2 RNF150 P4HA1 ZNF582 DISC1 RIMKLB ZNF260 LRP6 THAP9 SEC31A MTRES1 CSDE1 ARFGEF2 PRKAR1A KLHL32 ASGR2 RABGAP1L KCTD18 ANP32E
PPM1B PPARGC1A CASP7 IGDCC4 RGL1 BTN3A2 ARPC5 SF3A3 MYO3A ZZEF1 RING1 CYB5D2 KCND3 ETS2 ZNF850 ZNF558 C1orf21 PTPRU HMGCR CAND1 ADAR SMIM30 UBE2QL1 CMTM3 ZNF566
NRL DCAF11 ZFP30 ODAD2 OBSL1 INHA COL6A1 MLLT1 FOXK1 BCL7A RUNDC3B GCDH TUBB4B FRA10AC1 SPRING1 RNFT2 ZBTB45 PAFAH2 ZNF345 ZNF302 TIMM17A ZSCAN22 LSR LAMP1 ZNF383
RASA4B ERG ARSA TRIM8 PEX3 ADAT2 TIPARP UBE2I COQ8B TMEFF2 PKM SRFBP1 LRRC59 MED23 EIF2D UBE2N KCNK1 ECE1 DNM1L ZNF382 FBN2 SPSB1 AJUBA SIRT4 GPR85
C15orf40 SEMA6D CAPNS1 ZNF358 GPAM CCDC97 SYT14 CBR1 SPACA6 SLC35E2B IVNS1ABP FBXL13 ARMC10 ZMPSTE24 HEXA UBOX5 ITGB3BP FASTKD5 EFCAB7 CCNI GFER TSC22D4 TRDMT1 RASGRF2 PPP5D1P
CALM3 HLA-DQA1 GUK1 BCL9 LRRC42 IFT25 ZNF565 ZNF420 ZNF146 NOL12 SECISBP2L CA11 EIF4ENIF1 SYNCRIP UBE2Q1 CLTC CIC ADAMTS10 EPB41L1 CD300A TTLL4 C2CD2 CHRNA7 ZNF227 VKORC1
DHDDS IKZF5 GTF2H2C_2 GTF2H2C ACADSB TMEM98 ADAMTSL2 WDR43 HEMK2 EPHX4 ARNT RSPH4A DPY19L4 SELL POLR3B SKAP2 CNTROB RAVER1 NDUFS3 KBTBD4 CNIH3 TAMM41 AP3S2 ZNF546 WASHC2C
ZNF71 SCN1B DSTYK ACTN2 AEBP2 DHX40 SLC25A53 ZSWIM7 TTC19 ZNF470 RAB7B IDS ASPHD1 ARHGEF1 HDDC2 ATP5F1E SEC11A TMEM259 ZSCAN30 ADRM1 LRFN2 ZNF471 RPS14 MRPL40 HIRA
MIF HAGH FAHD1 ZNF573 SAMD4B USP9X NECAB2 TRAPPC9 GFRA1 DUS3L ZNF384 RASD2 NOD2 TRUB2 PRMT2 ERRFI1 COQ4 FBXW4 STX18 LTA4H NTNG2 RPL5 GAD2 VANGL1 FAT4
SYPL1 DTX4 TENT2 SPEF2 THOC3 SMG8 DLGAP3 RAC1 ANO6 UBC GAGE2C GAGE2B GAGE2A RAD52 THEM4 DEPTOR CSRNP2 ZFYVE16 TBCD FBXO4 FBXL19 ENOSF1 SAR1A LRFN3 CUL9
CPN2 TTC1 TDRKH RPS6 ZC3H6 SARM1 HNRNPUL1 H2BC26 H2AC25 CDC37 SPRED1 SNRPE MRPL45 ZNF827 TMEM114 HAUS5 THAP7 RUNX1 FCHSD2 ZNF567 POLR2B NOA1 WSCD1 TFPT PRPF31
DNAJB12 ZCCHC24 TRIP4 PHIP MCOLN1 SRGAP3 SMARCD2 ZCWPW2 CCDC187 BRD3OS AZI2 CNOT6 RASA3 ERCC1 RPS29 NCOR2 MDGA1 ERAP1 GDF11 CFAP418 UBE2D3 TTC3 SLC6A15 PIGP ANKRD29
TM7SF2 AGBL3 TSFM RBBP5 PRLH MOB3A MARCHF4 IZUMO4 HOXB13 EBAG9 CALM2 ZNF234 WDR62 THAP8 PLD3 NFIX C8orf34 C19orf47 ARHGDIA SFSWAP RBSN KMT5B VPS45 WASF1 PSMG1
MAN2C1 CDC40 SLC25A16 CELF6 NFKBID STXBP3 DYM KDM5C BMS1 PAF1 MC5R NME1-NME2 NME1 BASP1 TMEM121B INTS7 IFNAR1 DTL CZIB BRMS1L ZNF780B ZNF292 CRELD1 CCNT1 USP17L5
USP17L30 USP17L29 USP17L28 USP17L27 USP17L26 USP17L25 USP17L24 SPDYE14 SPDYE10 ZNF687 RTTN LYPD5 LARP1 ATXN7L2 YTHDF2 KCNH2 AURKAIP1 ATAD3A RPL37 KMT2B SAMD13 PARP2 OIP5 NUSAP1 ZNF584
TEFM SLC6A6 CADM4 DNAJC5 DCAF1 CLINT1 CEP192 VPS33A SSBP1 KXD1 CCDC88A PTP4A2 PHF3 ILF3 TMED7-TICAM2 TMED7 LRFN1 FAM107B RPS7 PCBP2 RIMOC1 YARS1 USPL1 SETD1A S100PBP
RBL1 HMGB1 DDX3X ASCC3 ZNF614 XKR8 RPL6 MMP16 FAM227B DTWD1 ZSCAN20 FKBPL ZNF76 UBE3B PSEN2 KCTD15 DCP1B DCP1A COA6 TOMM40 NICN1 ZNF583 POM121L2 NR2F1 GOLIM4
CPPED1 ZNF180 RFX1 PSMD9 IPO13 HPD DDX59 TMEM161B NFYC GGT5 STAT3 RNF43 PIK3R3 HIBADH ZNF57 PDE4A KCTD9 KCNK5 DNAJC14 CDCA2 TNFRSF8 TMBIM6 TBC1D16 PRR3 NFIB
EPB41L3 CCDC40 SP8 POLG MRPS31 MARCHF8 CYREN HACL2 DRC8 TOR1A RPAP2 RASA4 POC1B-GALNT4 GLMN NHSL3 ZNF607 IRX3 HDAC1 ATG5 PTPRZ1 GALNT11 UTP3 TTC13 KDM1A CACYBP
ZBTB40 WASHC2A TTI2 PEAK1 ITFG2 HMG20A GGA2 GAB1 CACTIN TRMO LGR6 ZNF585B PTOV1 GABPB2 CCDC174 CCDC107 BNIP3L TOMM22 KMT2D KLHL26 HOOK1 HLA-E FAM168A CTPS1 CBLL1
WHR1 SOX5 PAIP2 FITM2 FAM20C DXO TMCC2 CDKN1C CACNB3 ATP6V1B2 ARHGEF5 STX6 MTMR12 METTL9 LEMD2 ITM2C EMP2 ZNF335 TGM2 SPAG9 NOL7 ADRB2 NUBP1 SLC71A1 FOXJ3
DVL2 TTC28 SPG21 NOP2 HSCB FAM185A COX16 CHEK2 APEH ANKRD36C SEPTIN5 CYB5R3 BIRC5 ADAM15 UNC13B SPAG4 P4HB TXN2 TBC1D19 SNUPN KHDRBS1 CDC73 TPD52L1 SPOP SKA3
PCNX2 MRPL57 CMBL CFAP43 STAMBPL1 SMYD5 PNPLA6 GTF2H2 ESPNL RBM4B NUP155 NMRAL1 HMOX2 GABARAPL1 ANKRD54 TOB2 SMN2 SMN1 GID4 ATPAF2 ZNF84 THG1L TES STX12 RGPD8
RGPD5 MYH11 H4C15 H4C14 CLASP2 CFAP298-TCP10L CFAP298 SMG9 NME2 KAT6A DRG2 CCT2 ZNF674 WDR36 FOXQ1 AP2B1 RPS12 MED25 FBXO31 CBX4 RFXANK NOTCH2NLA NOP16 NAGLU LAMTOR5
HIGD2A EOLA1 COL5A3 CCDC59 BORCS8 AXDND1 ZNF263 SLC25A23 RNF207 HEXB EXO1 RAPGEF6 RAB5A HECTD2 GMNN EFHB WTAP TFCP2 TCF3 SOD2 INO80 ENAH ZNF780A TOR1AIP1 SRSF11
SLC38A1 SLC30A5 MICOS13 KCTD5 HSD11B1L FOXS1 OTULIN MOB4 GPCPD1 BCAR3 ZSWIM9 PTTG1IP PRAME LIG1 ETV4 DNAJC28 COG2 SH3GLB1 RPL27 MTHFR HINT3 GOPC FAAP24 CLCN6 CEP89
CAMLG ATP5MC2 ZER1 ZBTB7B TSACC RPL26L1 PRPF3 CRNKL1 CFAP61 CEP83 CCT3 ARID2 UROD TERF2 SMIM15 MRPL38 HECTD3 HARS2 HARS1 GARS1 U2SURP LOC101928764 TSLIG3C INTS10 AUNIP
ZNF274 YY1AP1 VDAC2 TPM1 SDHB REXO5 PRKAB2 IGSF21 GOT2 ERI2 EAPP DAP3 CSTF2T CSTF1 COX5A CHD1L AURKA SUPV3L1 SSBP2 SMIM13 RBIS MRPL55 ELOVL2 UAP1 HMGA2
DPY19L2 ASXL3 ABCA5 SRCAP SLC24A1 SCN5A RABEP1 NOTCH2NLC LOC730183 KIAA1586 INTS14 ASAH2B ZNF331 TVP23B SARAF MCIDAS LATS1 KAT6B KANSL3 CALR BCAT2 ACYP2 NR1H2 HMGN4 BECN1
UFSP2 SNRPD3 SASS6 RRN3 RAB14 IQGAP2 HIPK1 HES1 GUCD1 GSN RERG PSTK PAK4 LYRM1 GAPVD1 FBXL20 DCUN1D3 C6orf136 UBB TRAF6 SELENOH RNF121 RIOX1 RAG1 PHLDB3
NARS1 LOC100133315 GNB2 COX20 CDK12 RAB11FIP2 PRC1 JMJD7-PLA2G4B JMJD7 COMMD1 CCT4 AHCYL2 ZSCAN25 ZNF718 USP30 TPM3 TNFRSF21 STK38L SLC10A7 RFC3 RELCH PRUNE1 PLK5 PIGN NOLC1
MINDY1 KDM3A GPKOW DDX18 AHCYL1 XPC LSM3 KIF26A GLI3 DMAP1 CNOT2 CCNG2 TBC1D5 SUFU SPART RNF40 PPP2R1A POLR3D MTMR6 ERBB3 CIPC CFAP119 VPS26C UBE2L3 TMED1
SMIM8 SLC35D1 RWDD3 MTDH GBX1 EIF2B3 EFHC1 TRIM44 TPR RWDD1 ODR4 NECTIN2 IFNAR2 DHX33 CUX1 YTHDC2 UBR7 TSLP STAU1 SH3BGRL3 PKIG PBRM1 LCK KLHL7 KBTBD7
GON7 GNL3 DOT1L DAB1 AIG1 ZNF497 RNPS1 NEFL ELP1 ABITRAM WDR87 STK40 SIPA1L3 PDCD5 DAGLB CNTRL C5 BACH1 WWOX VPS37A THUMPD1 SMG5 HS3ST3A1 DDX46 DDX21
CNOT7 CHRFAM7A ZNF391 ZNF219 ZFP82 WBP4 VAMP4 UROS TGFBR3 NME6 NECAP2 FGD3 FAM117A ELF1 BCCIP YBX3 SLC1A3 SIRT5 RGS17 PIGC PCGF3 MAGOHB CARM1 WDR7 TOM1
SRRM1 KAT7 GINS3 CDIP1 ALDH3A2 ZNF808 WDPCP SLC25A46 MTMR14 MEF2A MDH1 KISS1 GTF3C5 EIF3CL EIF3C CTNNB1 ZNF627 SEC13 RBM8A OPN4 JCAD DLL3 CRYBG1 ZFP28 WDR4
USP35 TTLL1 TARS3 SCAMP5 KCTD21 UBE2R2 TTC23L RPS15 RITA1 PPP4R3A LPCAT4 HDAC2 DDX54 ZNF793 TBXA2R SUGT1 SLC36A4 PRDM6 PPP1R7 PASK NUP54 KCNQ4 FRMD3 DNAH14 ZNF248
